# TG(20:3(5Z,8Z,11Z)/16:1(9Z)/20:4(8Z,11Z,14Z,17Z))

Organism: Homo sapiens
Source: Harmonizome dataset HMDB Metabolites of Enzymes
Set type: metabolite
Association: protein-metabolite associations by manual literature curation
Measurement: association by literature curation

Genes (34):
- APOA1 (apolipoprotein A1)
- APOA4 (apolipoprotein A4)
- APOA5 (apolipoprotein A5)
- APOB (apolipoprotein B)
- APOC3 (apolipoprotein C3)
- APOE (apolipoprotein E)
- CD36 (CD36 molecule (CD36 blood group))
- CEL (carboxyl ester lipase)
- CES1 (carboxylesterase 1)
- CETP (cholesteryl ester transfer protein)
- CPT1A (carnitine palmitoyltransferase 1A)
- CPT1B (carnitine palmitoyltransferase 1B)
- CPT2 (carnitine palmitoyltransferase 2)
- DGAT1 (diacylglycerol O-acyltransferase 1)
- DGAT2 (diacylglycerol O-acyltransferase 2)
- LIPA (lipase A, lysosomal acid type)
- LIPC (lipase C, hepatic type)
- LIPE (lipase E, hormone sensitive type)
- LIPF (lipase F, gastric type)
- LIPG (lipase G, endothelial type)
- LPL (lipoprotein lipase)
- MGLL (monoglyceride lipase)
- MOGAT1 (monoacylglycerol O-acyltransferase 1)
- MOGAT2 (monoacylglycerol O-acyltransferase 2)
- MOGAT3 (monoacylglycerol O-acyltransferase 3)
- MTTP (microsomal triglyceride transfer protein)
- P4HB (prolyl 4-hydroxylase subunit beta)
- PLB1 (phospholipase B1)
- PNLIP (pancreatic lipase)
- PNLIPRP1 (pancreatic lipase related protein 1)
- PNLIPRP2 (pancreatic lipase related protein 2 (gene/pseudogene))
- PNPLA3 (patatin like domain 3, 1-acylglycerol-3-phosphate O-acyltransferase)
- PNPLA4 (patatin like domain 4, phospholipase and triacylglycerol lipase)
- SLC27A1 (solute carrier family 27 member 1)

Link: http://www.hmdb.ca/metabolites/HMDB51026
